Set: TG(16:0/22:6(4Z,7Z,10Z,13Z,16Z,19Z)/22:5(4Z,7Z,10Z,13Z,16Z))
Species: Homo sapiens
Database: Harmonizome dataset HMDB Metabolites of Enzymes
Link: http://www.hmdb.ca/metabolites/HMDB44633
Set type: metabolite
Association: protein-metabolite associations by manual literature curation
Measurement: association by literature curation

Genes (34):
- PLB1 (phospholipase B1)
- CPT2 (carnitine palmitoyltransferase 2)
- LPL (lipoprotein lipase)
- PNPLA3 (patatin like domain 3, 1-acylglycerol-3-phosphate O-acyltransferase)
- MGLL (monoglyceride lipase)
- LIPF (lipase F, gastric type)
- APOA5 (apolipoprotein A5)
- DGAT1 (diacylglycerol O-acyltransferase 1)
- APOC3 (apolipoprotein C3)
- CPT1B (carnitine palmitoyltransferase 1B)
- CEL (carboxyl ester lipase)
- LIPC (lipase C, hepatic type)
- APOA1 (apolipoprotein A1)
- SLC27A1 (solute carrier family 27 member 1)
- LIPG (lipase G, endothelial type)
- MOGAT1 (monoacylglycerol O-acyltransferase 1)
- APOA4 (apolipoprotein A4)
- CD36 (CD36 molecule (CD36 blood group))
- PNLIPRP1 (pancreatic lipase related protein 1)
- DGAT2 (diacylglycerol O-acyltransferase 2)
- APOE (apolipoprotein E)
- CPT1A (carnitine palmitoyltransferase 1A)
- CES1 (carboxylesterase 1)
- APOB (apolipoprotein B)
- CETP (cholesteryl ester transfer protein)
- LIPE (lipase E, hormone sensitive type)
- LIPA (lipase A, lysosomal acid type)
- MTTP (microsomal triglyceride transfer protein)
- PNPLA4 (patatin like domain 4, phospholipase and triacylglycerol lipase)
- PNLIP (pancreatic lipase)
- MOGAT2 (monoacylglycerol O-acyltransferase 2)
- MOGAT3 (monoacylglycerol O-acyltransferase 3)
- P4HB (prolyl 4-hydroxylase subunit beta)
- PNLIPRP2 (pancreatic lipase related protein 2 (gene/pseudogene))
